Compounds and their targets, Probes & Drugs
Organism: Homo sapiens

FGGFTCARKCARK: OPRL1 (cellular pActivity 8.02)
FGGFTGARKRKRKLANQ: OPRL1 (cellular pActivity 8.05)
FGGFTGARKSARKLVNQ: OPRL1 (cellular pActivity 8.09)
Ada-RYYRIK-NH2: OPRL1 (cellular pActivity 8.1)
Bu-RYYRIK-NH2: OPRL1 (cellular pActivity 8.11)
IsoVa-RYYRIK-NH2: OPRL1 (cellular pActivity 8.13)
Pr-RYYRIK-NH2: OPRL1 (cellular pActivity 8.16)
FGGFTGARKSARKLYNQ: OPRL1 (cellular pActivity 8.24)
Va-RYYRIK-NH2: OPRL1 (cellular pActivity 8.25)
PD185344: OPRL1 (cellular pActivity 8.32)
FGGFTGARKSARKAANQ: OPRL1 (cellular pActivity 8.39)
FGGFTGARKSARKVANQ: OPRL1 (cellular pActivity 8.39)
For-RYYRIK-NH2: OPRL1 (cellular pActivity 8.4)
[Asp6,Lys10]N/OFQ(1-13)NH2: OPRL1 (cellular pActivity 8.46)
FGGFTGARKSARKLFNQ: OPRL1 (cellular pActivity 8.46)
FGGFTGARKSARKYANQ: OPRL1 (cellular pActivity 8.46)
FGGFTGARKSARKFANQ: OPRL1 (cellular pActivity 8.51)
PD185312: OPRL1 (cellular pActivity 8.62)
FGGFTGARKSARKLLNQ: OPRL1 (cellular pActivity 8.66)
FGGFTGARKSARKLKNQ: OPRL1 (cellular pActivity 8.82)
FGGFTGARKSARKWANQ: OPRL1 (cellular pActivity 8.82)
FGGFTGARKSARKKANQ: OPRL1 (cellular pActivity 8.89)
FGGFTGARKSARKLARK: OPRL1 (cellular pActivity 8.92)
Cyclo-[Asp6,Lys10]N/OFQ(1-13)NH2: OPRL1 (cellular pActivity 8.93)
FGGFTGARKSARKRANQ: OPRL1 (cellular pActivity 8.94)
FGGFTGARKSARKKWNQ: OPRL1 (cellular pActivity 9.0)
FGGFTGARKSARKL: OPRL1 (cellular pActivity 9.0)
FGGFTGARKSARKLRNQ: OPRL1 (cellular pActivity 9.0)
FGGFTGARKSARKRKRK: OPRL1 (cellular pActivity 9.01)
FGGFTGARKSARKRWNQ: OPRL1 (cellular pActivity 9.02)
MT-7716 hydrochloride: OPRL1 (cellular pActivity 9.14)
PD185276: OPRL1 (cellular pActivity 9.16)
Cyclo[DAsp7,Lys10]N/OFQ(1-13)NH2: OPRL1 (cellular pActivity 9.18)
FGGFTGARKSARKWKNQ: OPRL1 (cellular pActivity 9.25)
FGGFTGARKSARKWRNQ: OPRL1 (cellular pActivity 9.26)
FGGFTGARKSARKKRNQ: OPRL1 (cellular pActivity 9.28)
FGGFTGARKSARKRRNQ: OPRL1 (cellular pActivity 9.29)
FGGFTGARKSARKRKNQ: OPRL1 (cellular pActivity 9.32)
FGGFTGARKSARKKKNQ: OPRL1 (cellular pActivity 9.38)
PD185298: OPRL1 (cellular pActivity 9.57)
